# PRKAG2

Organism: Homo sapiens
Source: miEAA, NPInter mature

microRNAs (44):
- hsa-miR-1227-3p
- hsa-miR-655-3p
- hsa-miR-494-3p
- hsa-miR-513b-5p
- hsa-miR-1236-3p
- hsa-miR-338-3p
- hsa-miR-195-3p
- hsa-miR-524-3p
- hsa-miR-1183
- hsa-miR-495-3p
- hsa-miR-16-1-3p
- hsa-miR-96-3p
- hsa-miR-520d-3p
- hsa-miR-7-1-3p
- hsa-miR-323b-3p
- hsa-miR-205-3p
- hsa-miR-200c-3p
- hsa-miR-29a-3p
- hsa-miR-4274
- hsa-miR-4272
- hsa-miR-3163
- hsa-miR-138-2-3p
- hsa-miR-548x-3p
- hsa-miR-125b-2-3p
- hsa-miR-32-3p
- hsa-miR-503-5p
- hsa-miR-1305
- hsa-miR-769-3p
- hsa-miR-922
- hsa-miR-200b-3p
- hsa-miR-449b-3p
- hsa-miR-877-3p
- hsa-miR-433-3p
- hsa-miR-3121-3p
- hsa-miR-1283
- hsa-miR-4291
- hsa-miR-4282
- hsa-miR-425-3p
- hsa-miR-141-3p
- hsa-miR-7-2-3p
- hsa-miR-15b-3p
- hsa-miR-214-3p
- hsa-miR-548d-3p
- hsa-miR-429
